innate immune response in mucosa
Homo sapiens, Harmonizome dataset GO Biological Process Annotations

Any process of the innate immune response that takes place in the mucosal tissues. (Gene Ontology, GO_0002227)

Link: http://amigo.geneontology.org/amigo/term/GO:0002227
Set type: biological process
Association: gene-biological process associations from curated gene annotations
Measurement: association by literature curation

Genes (15):
BPIFB1, CAMP, DEFA3, DEFB1, H2BC11, H2BC12, H2BC21, IL4, LOC102724334, LTF, NOD2, NOS2, PLA2G1B, RNASE3, RPL39
